Organism: Mus musculus
Source: Gene Ontology annotations
Aspect: molecular function
Evidence codes: IBA biological aspect of ancestor; IDA direct assay; IEA electronic annotation; IMP mutant phenotype; ISO sequence orthology; ISS sequence or structural similarity; NAS non-traceable author statement

Genes annotated directly (8):
- Psme1: contributes to, IDA PMID:15944286
- Elp2 (elongator acetyltransferase complex subunit 2): enables, ISS
- Sfrp2 (secreted frizzled-related protein 2): enables, IDA (has input Bmp1) PMID:19079247
- Psme3: enables, IBA; IEA; ISO
- Rock2 (Rho-associated coiled-coil containing protein kinase 2): enables, ISO; ISS (has input Bace1; part of positive regulation of amyloid-beta formation; part of positive regulation of amyloid precursor protein catabolic process; occurs in cerebral cortex neuron; has input Bace1) PMID:24305806
- Psme2: contributes to, IDA PMID:15944286
- Aph1a (aph1 homolog A, gamma secretase subunit): enables, IMP (has input Psen1) PMID:12522139; IEA; ISO
- Psenen (presenilin enhancer gamma secretase subunit): enables, IMP (has input Psen1) PMID:12522139; IEA; ISO

Genes annotated directly: enables, ISO (6):
Aph1c, Adrm1, Aph1b, Nrdc, Vsir, Adrm1b

Genes annotated directly: enables, IEA; ISO (6):
- Furin (furin, paired basic amino acid cleaving enzyme)
- Lgmn (legumain)
- Malt1 (MALT1 paracaspase)
- Ncstn (nicastrin)
- Nlrc4 (NLR family, CARD domain containing 4)
- Psmd14 (proteasome (prosome, macropain) 26S subunit, non-ATPase, 14)

Complexes and other annotated entities (7):
- NLRP1b inflammasome, allele-5 variant: enables, NAS PMID:25879281
- NLRP1b inflammasome, allele-1 variant: enables, NAS PMID:25879281
- NLRP1b inflammasome, allele-3 variant: enables, NAS PMID:25879281
- AIM2 inflammasome: enables, IDA PMID:20351693
- NLRP1b inflammasome, allele-2 variant: enables, NAS PMID:25879281
- NLRP1a inflammasome: enables, NAS PMID:25879281
- NLRP3 inflammasome: enables, IDA PMID:29255148

Further genes annotated to more specific terms (9):
- Men1 (multiple endocrine neoplasia 1)
- Timm50 (translocase of inner mitochondrial membrane 50)
- Bad (BCL2-associated agonist of cell death)
- Hspd1 (heat shock protein 1 (chaperonin))
- Nlrp1b (NLR family, pyrin domain containing 1B)
- Aim2 (absent in melanoma 2)
- Nlrp3 (NLR family, pyrin domain containing 3)
- Nlrp1a (NLR family, pyrin domain containing 1A)
- Pycard (PYD and CARD domain containing)

GO term: endopeptidase activator activity
Binds to and increases the activity of an endopeptidase.
Identifier: GO:0061133
Parent terms: is a peptidase activator activity; is a endopeptidase regulator activity
Child terms with annotated genes: cysteine-type endopeptidase activator activity (9)
